phagocytosis
Rattus norvegicus, Gene Ontology annotations

A vesicle-mediated transport process that results in the engulfment of external particulate material by phagocytes and their delivery to the lysosome. The particles are initially contained within phagocytic vacuoles (phagosomes), which then fuse with primary lysosomes to effect digestion of the particles.

Identifier: GO:0006909
Parent terms: is a endocytosis
Child terms with annotated genes: phagolysosome assembly (17); phagocytosis, recognition (22); phagocytosis, engulfment (43); Fc-gamma receptor signaling pathway involved in phagocytosis (4); apoptotic cell clearance (39)
Aspect: biological process
Evidence codes: IBA biological aspect of ancestor; IDA direct assay; IEA electronic annotation; IMP mutant phenotype; ISO sequence orthology; ISS sequence or structural similarity

Genes annotated directly (22):
- Abl1 (ABL proto-oncogene 1, non-receptor tyrosine kinase): acts upstream of or within, ISO | involved in, IEA
- Abl2 (ABL proto-oncogene 2, non-receptor tyrosine kinase): acts upstream of or within, ISO | involved in, IEA
- Anxa1 (annexin A1): involved in, ISS; IBA; ISO
- Anxa11 (annexin A11): involved in, IBA; ISO
- Axl (Axl receptor tyrosine kinase): acts upstream of or within, ISO | involved in, IEA; ISO
- Cryba1 (crystallin, beta A1): involved in, IMP PMID:21266465
- Elane (elastase, neutrophil expressed): acts upstream of or within, ISO | involved in, IBA
- Gas6 (growth arrest specific 6): involved in, ISS; IEA; ISO
- Itgb1 (integrin subunit beta 1): involved in, IMP (part of cellular response to pyrimidine ribonucleotide; has input UDP; occurs in microglial cell) PMID:17410128
- Jmjd6 (jumonji domain containing 6, arginine demethylase and lysine hydroxylase): involved in, IBA
- Lep (leptin): involved in, IDA PMID:9438411; ISS; IEA; ISO
- Lepr (leptin receptor): involved in, ISS; ISO
- Lrp1 (LDL receptor related protein 1): involved in, IBA; ISO
- Ltap1 (lipid transport auxiliary protein 1): involved in, ISS; IBA; ISO
- Mertk (MER proto-oncogene, tyrosine kinase): involved in, IDA PMID:11861639; IMP PMID:11861639; IBA; IEA; 1 more
- Mesd (mesoderm development LRP chaperone): involved in, ISS; ISO
- Ncf2 (neutrophil cytosolic factor 2): involved in, IEA
- Ncf4 (neutrophil cytosolic factor 4): involved in, IEA
- P2ry6 (pyrimidinergic receptor P2Y6): involved in, IMP (part of cellular response to pyrimidine ribonucleotide; has input UDP; occurs in microglial cell) PMID:17410128
- Syt7 (synaptotagmin 7): involved in, ISS; ISO
- Trem2 (triggering receptor expressed on myeloid cells 2): involved in, IEA
- Tyro3 (TYRO3 protein tyrosine kinase): involved in, IBA

Genes annotated directly: acts upstream of or within, ISO (21):
- Myo7a (myosin VIIA)
- Cfh (complement factor H)
- Irf8 (interferon regulatory factor 8)
- Vav1 (vav guanine nucleotide exchange factor 1)
- Unc13d (unc-13 homolog D)
- Hck (HCK proto-oncogene, Src family tyrosine kinase)
- Cd302 (CD302 molecule)
- Pld4 (phospholipase D family, member 4)
- Myo1g (myosin IG)
- Foxo3 (forkhead box O3)
- Tusc2 (tumor suppressor 2, mitochondrial calcium regulator)
- Nfix (nuclear factor I X)
- Eif2ak1 (eukaryotic translation initiation factor 2 alpha kinase 1)
- Ostn (osteocrin)
- Slc11a1 (solute carrier family 11 member 1)
- Knl1 (kinetochore scaffold 1)
- Elmo1 (engulfment and cell motility 1)
- Cebpe (CCAAT/enhancer binding protein epsilon)
- Icam5 (intercellular adhesion molecule 5)
- Letmd1 (LETM1 domain containing 1)
- Prcd (photoreceptor disc component)

Genes annotated directly: involved in, IEA; ISO (6):
- Itgb2 (integrin subunit beta 2)
- Rab11fip2 (RAB11 family interacting protein 2)
- Ticam2 (TIR domain containing adaptor molecule 2)
- Coro1a (coronin 1A)
- Myd88 (MYD88, innate immune signal transduction adaptor)
- Itgax (integrin subunit alpha X)

Genes annotated directly: involved in, ISO (13):
Ager Anxa3 Bltp1 Ceacam4 Fcgr2b Icam4 Itgam Ldlr Pecam1 Slc48a1 Tafa4 Tlr4 Tm9sf4

Further genes annotated to more specific terms (77):
- Abca1 (ATP binding cassette subfamily A member 1)
- Adgrb1 (adhesion G protein-coupled receptor B1)
- Aif1 (allograft inflammatory factor 1)
- Alox15 (arachidonate 15-lipoxygenase)
- Arhgap12 (Rho GTPase activating protein 12)
- Arhgap25 (Rho GTPase activating protein 25)
- Arl8b (ARF like GTPase 8B)
- Becn1 (beclin 1)
- Bin2 (bridging integrator 2)
- Ccr2 (C-C motif chemokine receptor 2)
- Cd36 (CD36 molecule)
- Cd36l1 (CD36 molecule like 1)
- Cdc42 (cell division cycle 42)
- Clcn2 (chloride voltage-gated channel 2)
- Clcn3 (Cl-/H+ antiporter 3)
- Clec4m (C-type lectin domain family 4 member M)
- Clec7a (C-type lectin domain containing 7A)
- Cln3 (CLN3 lysosomal/endosomal transmembrane protein, battenin)
- Colec12 (collectin sub-family member 12)
- Dnase2 (deoxyribonuclease 2, lysosomal)
- Fcer1g (Fc epsilon receptor Ig)
- Fcer2 (Fc epsilon receptor II)
- Fcgr1a (Fc gamma receptor 1A)
- Fcgr2a (Fc gamma receptor 2A)
- Fcnb (ficolin B)
- Gsn (gelsolin)
- Gulp1 (GULP PTB domain containing engulfment adaptor 1)
- Havcr1 (hepatitis A virus cellular receptor 1)
- Havcr1l1 (hepatitis A virus cellular receptor 1 like 1)
- Havcr1l2 (hepatitis A virus cellular receptor 1 like 2)
- Hmgb1 (high mobility group box 1)
- Ifng (interferon gamma)
- Igg-2a (gamma-2a immunoglobulin heavy chain)
- Igh-6 (immunoglobulin heavy chain 6)
- Itgav (integrin subunit alpha V)
- Itgb3 (integrin subunit beta 3)
- LOC134481532 (low affinity immunoglobulin gamma Fc region receptor III)
- LOC134486712 (platelet glycoprotein 4-like)
- Marco (macrophage receptor with collagenous structure)
- Megf10 (multiple EGF-like domains 10)
- Mfge8 (milk fat globule EGF and factor V/VIII domain containing)
- Msr1 (macrophage scavenger receptor 1)
- Myh9 (myosin, heavy chain 9)
- Nos2 (nitric oxide synthase 2)
- Nr1h3 (nuclear receptor subfamily 1, group H, member 3)
- P2rx7 (purinergic receptor P2X 7)
- Pear1 (platelet endothelial aggregation receptor 1)
- Pikfyve (phosphoinositide kinase, FYVE-type zinc finger containing)
- Pla2g5 (phospholipase A2, group V)
- Rab14 (RAB14, member RAS oncogene family)
- Rab20 (RAB20, member RAS oncogene family)
- Rab34 (RAB34, member RAS oncogene family)
- Rab39a (RAB39A, member RAS oncogene family)
- Rab7a (RAB7A, member RAS oncogene family)
- Rab7b (Rab7b, member RAS oncogene family)
- Rac1 (Rac family small GTPase 1)
- Rara (retinoic acid receptor, alpha)
- Scarb1 (scavenger receptor class B, member 1)
- Sh3bp1 (SH3-domain binding protein 1)
- Sirpa (signal-regulatory protein alpha)
- Spg11 (SPG11 vesicle trafficking associated, spatacsin)
- Srpx (sushi-repeat-containing protein, X-linked)
- Tgm2 (transglutaminase 2)
- Thbs1 (thrombospondin 1)
- Timd2 (T-cell immunoglobulin and mucin domain containing 2)
- Timd4 (T-cell immunoglobulin and mucin domain containing 4)
- Tmem175 (transmembrane protein 175)
- Treml4 (triggering receptor expressed on myeloid cells-like 4)
- Trex1 (three prime repair exonuclease 1)
- Tub (TUB bipartite transcription factor)
- Tulp1 (TUB like protein 1)
- Tyrobp (transmembrane immune signaling adaptor Tyrobp)
- Vamp7 (vesicle-associated membrane protein 7)
- Xkr4 (XK related 4)
- Xkr6 (XK related 6)
- Xkr7 (XK related 7)
- Xkr8 (XK related 8)
